Set: TG(20:2n6/16:1(9Z)/o-18:0)
Species: Homo sapiens
Database: Harmonizome dataset HMDB Metabolites of Enzymes
Link: http://www.hmdb.ca/metabolites/HMDB53380
Set type: metabolite
Association: protein-metabolite associations by manual literature curation
Measurement: association by literature curation

Genes (34):
APOA1, APOA4, APOA5, APOB, APOC3, APOE, CD36, CEL, CES1, CETP, CPT1A, CPT1B, CPT2, DGAT1, DGAT2, LIPA, LIPC, LIPE, LIPF, LIPG, LPL, MGLL, MOGAT1, MOGAT2, MOGAT3,
MTTP, P4HB, PLB1, PNLIP, PNLIPRP1, PNLIPRP2, PNPLA3, PNPLA4, SLC27A1
